# Ocular toxoplasmosis

Organism: Homo sapiens
Source: Enrichr library Rare Diseases AutoRIF ARCHS4 Predictions
Set type: genes associated with a disease
Resource: https://amp.pharm.mssm.edu/geneshot/

Genes (200):
ABCD1, ACOD1, ACSL1, ADA2, ADAM8, ADGRE2, ADORA2A, AMPD3, ANXA11, AOAH, AP5B1, APOBR, AQP9, ARAP1, ARHGAP27, ARHGEF2, ARRB2, BCL3, C1QC, C3AR1, C5AR1, CASP5, CCR1, CCR5, CCRL2,
CD14, CD163, CD274, CD4, CD40, CD53, CD68, CEBPB, CHMP4B, CSF1R, CTSB, CTSS, CTSZ, CXCL16, CXCL3, CYBA, CYTH1, CYTH4, DHX58, DRAM1, EFHD2, EHBP1L1, EHD1, ELF4, ELL,
EMILIN2, FCER1G, FCGRT, FGR, FLVCR2, FMNL1, FTL, GAK, GBP1, GBP2, GMIP, GNAI2, GPR132, GPR84, GPSM3, GRAMD1A, GRINA, GRN, HCK, HCLS1, HELZ2, HLA-A, HLA-B, HLA-E, ICAM1,
IER3, IFI30, IFNGR2, IL10RA, IL15RA, IL1RN, IRAK2, IRF1, IRF5, IRF7, ITGAX, LACTB, LAMP1, LAP3, LAPTM5, LCP2, LGALS9, LILRA3, LILRA6, LILRB1, LILRB2, LILRB3, LILRB4, LITAF, LYN,
MAN2B1, MAP2K3, MAPKAPK2, METRNL, MGAT1, MMP19, MOB3C, MSC, MVP, MX2, MYO1G, MYO9B, NADK, NCF1, NCF1C, NCF2, NFKB1, NFKB2, NFKBIE, NINJ1, NOD2, NPL, OAS2, OASL, OGFR,
OSCAR, PARP10, PARP12, PFKFB3, PIK3AP1, PIK3R5, PILRA, PIM3, PLAUR, PLEKHM2, PLEKHO1, PLEKHO2, PPM1M, PPP1R18, PRKCD, PSAP, PTAFR, PTGS2, PTPN1, RAB35, RAB7B, RAPGEF1, RASSF5, RELB, RHOG,
RIN3, RIPK1, RNF19B, RPS6KA1, SBNO2, SECTM1, SH3BP1, SIGLEC1, SIGLEC9, SIRPA, SLAMF7, SLC15A3, SLC2A6, SLC43A2, SOCS1, SOCS3, SOD2, SPHK1, SPI1, SQOR, SRC, STAT5A, STAT6, STK40, STX11,
STXBP2, TAP1, TCIRG1, TGFB1, THEMIS2, TICAM1, TLR2, TLR8, TMEM127, TNF, TNFAIP2, TNFRSF14, TNFRSF1B, TNIP1, TOM1, TRAF1, TRIM25, TYMP, TYROBP, UNC93B1, VASP, VAV1, WAS, ZC3H12A, ZNFX1
